Organism: Homo sapiens
Source: miEAA, miRTarBase mature

microRNAs (3):
- hsa-miR-1-3p
- hsa-miR-26b-5p
- hsa-miR-93-5p

microRNA set: VAMP7
